# nuclear mRNA surveillance of mRNP export

Organism: Mus musculus
Source: Gene Ontology annotations
Aspect: biological process
Evidence codes: IBA biological aspect of ancestor

The set of processes involved in identifying and degrading incorrectly formed or aberrant nuclear mRNPs docked at the nuclear pore complex prior to export to the cytoplasm.

Genes annotated directly (1):
- Swt1 (SWT1 RNA endoribonuclease homolog (S. cerevisiae)): involved in, IBA

Identifier: GO:0071032
Synonyms: nuclear mRNA catabolic process of mRNAs in aberrant mRNPs; nuclear mRNA quality control of mRNAs in aberrant mRNPs
Parent terms: is a nuclear mRNA surveillance
